type 3 melanocortin receptor binding
Canis lupus familiaris, Gene Ontology annotations

Binding to a type 3 melanocortin receptor.

Identifier: GO:0031781
Parent terms: is a melanocortin receptor binding
Aspect: molecular function
Evidence codes: IEA electronic annotation

Genes annotated directly (3):
- A0A8I3PKQ4: enables, IEA
- MRAP2 (melanocortin 2 receptor accessory protein 2): enables, IEA
- POMC (proopiomelanocortin): enables, IEA
